# central nervous system disease

Organism: Rattus norvegicus
Source: Rat Genome Database disease ontology annotations
Further genes annotated only to more specific terms: 7019
Evidence codes: ISO sequence orthology

A nervous system disease that affects either the spinal cord (myelopathy) or brain (encephalopathy) of the central nervous system.

Genes annotated directly (6):
- Epo (erythropoietin): ISO from CTD PMID:15816862
- Hgf (hepatocyte growth factor): ISO PMID:12100369
- Idh2 (isocitrate dehydrogenase (NADP(+)) 2): ISO from CTD PMID:27469509
- Il17a (interleukin 17A): ISO from CTD PMID:19940258
- Il6 (interleukin 6): ISO PMID:9000037
- Sod2 (superoxide dismutase 2): ISO from CTD PMID:10942521

Identifier: DOID:331
Synonyms: central nervous system diseases; central nervous system disorder; CNS Disease; CNS disorder
Parent terms: is a nervous system disease
Child terms with annotated genes: autoimmune disease of central nervous system (313); endocrine-cerebro-osteodysplasia syndrome (19); hyperekplexia (11); renal cysts and diabetes syndrome (5); hemiplegia (17); ocular motility disease (595); quadriplegia (20); neurodegenerative disease (2445); spinal cord disease (922); movement disease (1518); paraplegia (319); encephalomyelitis (174); Central Nervous System Infections (218); Autosomal Recessive Syndrome of Syndactyly, Undescended Testes and Central Nervous System Defects (1); Skeletal Dysplasia And Progressive Central Nervous System Degeneration, Lethal (1); Central Nervous System Neoplasms (1967); brain disease (6613); meningitis (84)
